Mefloquine
Homo sapiens, Harmonizome dataset HMDB Metabolites of Enzymes

A racemate composed of (+)-(11R,2'S)- and (-)-(11S,2'R)-enantiomers of mefloquine. An antimalarial agent which acts as a blood schizonticide; its mechanism of action is unknown. (Chemical Entities of Biological Interest Ontology, CHEBI_63609)

Link: http://www.hmdb.ca/metabolites/HMDB14502
Set type: metabolite
Association: protein-metabolite associations by manual literature curation
Measurement: association by literature curation

Genes (8):
- ABCB1 (ATP binding cassette subfamily B member 1)
- ACHE (acetylcholinesterase (Yt blood group))
- ADORA2A (adenosine A2a receptor)
- BCHE (butyrylcholinesterase)
- CYP19A1 (cytochrome P450 family 19 subfamily A member 1)
- CYP2D6 (cytochrome P450 family 2 subfamily D member 6 (gene/pseudogene))
- CYP3A4 (cytochrome P450 family 3 subfamily A member 4)
- HBA1 (hemoglobin subunit alpha 1)
